GO term: clathrin-coated pit
Species: Saccharomyces cerevisiae S288C
Database: Gene Ontology annotations
Description: A part of the endomembrane system in the form of an invagination of a membrane upon which a clathrin coat forms, and that can be converted by vesicle budding into a clathrin-coated vesicle. Coated pits form on the plasma membrane, where they are involved in receptor-mediated selective transport of many proteins and other macromolecules across the cell membrane, in the trans-Golgi network, and on some endosomes.
Identifier: GO:0005905
Synonyms: coated pit
Parent terms: is a membrane; part of endomembrane system
Child terms with annotated genes: clathrin coat of coated pit (6)
Aspect: cellular component
Evidence codes: IBA biological aspect of ancestor; IEA electronic annotation

Genes annotated directly (4):
- YAP1802 (Yap1802p): is active in, IBA
- APM1 (Apm1p): located in, IEA
- APM4 (Apm4p): located in, IEA
- YAP1801 (Yap1801p): is active in, IBA

Further genes annotated to more specific terms (5):
APS2, CHC1, APL1, APL3, CLC1
